microRNA set: LARP4
Species: Homo sapiens
Database: miEAA, miRTarBase mature

microRNAs (5):
hsa-miR-148b-3p hsa-miR-423-3p hsa-miR-1-3p hsa-miR-16-5p hsa-miR-30a-5p
